Organism: Homo sapiens
Source: ChEA3 tissue library, ovary
Content: genes co-expressed with the factor in samples of this tissue

Co-expressed genes (300):
CALML6 DUS1L SHC1 EPOP DLX1 PAX9 TWIST1 CBARP ITPKA TBX1 TBX2 HNRNPA0 PNKP AC136616.1 BAGE5 RP11-578F21.10 SAPCD2 DLX2 STARD4 SIX1 BAHD1 STUB1 ANTKMT ISL2 RBM17P4
ID3 C19orf73 SPATA2L RSAD1 H2AX UFSP1 SLC29A2 RP11-1252D15.1 NRGN BLOC1S4 RP11-666A1.4 NPDC1 DUX4L37 FZD9 CNFN SOX8 IRF2BP1 MRPS36P2 EVA1B AF131216.1 TMEM52 RP11-206L10.17 ZNHIT2 CH17-232I21.1 ZNF768
MAFA SLC25A39 B3GAT3 INAFM1 EIF4A1P4 TEDC2 DIRAS1 PRR14 PGP CRACR2B PAGR1 EIF4A1P2 RP11-266L9.4 RP11-746M1.2 ATG4B AC055876.1 MSX2P1 RNF187 TEX15 PDF EME2 SLC25A10 PREB RP11-326C3.16 SRSF2
ASMTL KPTN TMEM89 PIDD1 PYGO2 ZMYND19 TP53I13 RNASEH1P1 NME4 MYPOP RPP25 C19orf81 C17orf100 CHLSN PIGZ SYPL2 CDH24 PTBP1 MAZ FASN HNRNPAB RBPMS2 RP11-452G18.2 CTC-338M12.13 KLC2
CHPF KREMEN2 TLNRD1 MRPS26 AL589743.1 FAM89B FBP2 RP11-815J4.7 PAQR4 SDSL AC018696.1 ARMC9 DPYSL4 GAS2L1 CH17-248H7.2 FERMT2 SLC39A3 RP13-766D20.1 SLC6A8 LRWD1 BRAT1 LTK PPM1G HGF SRRT
HMBS LRRC24 TUBB4B RNPS1 RP11-80H5.5 TRIM28 AKT1S1 HSPB1P2 SEPTIN14P8 BAIAP2 CD276 CFL1 NRARP SLC6A10P LL0XNC01-240C2.1 ACOT7 SCAND1 RNF126 BOLA1 SNAPC2 PRR7 SRSF9 PIAS3 CSNK1G2 BCL2L12
PLPP7 AKR7A2 SAC3D1 FUS MTA1 WDR18 UBE2S SRM RAB40C SEPHS2 RP11-746P2.5 ZNF598 PABPC1L IZUMO4 IGF2BP1 DUX4L50 POU4F3 ARHGDIA C8orf82 PAXX ABHD12 PLPPR2 ARHGAP39 EMC8 SMIM45
GRB2 TLCD1 H2BC20P BANF1P2 CHD1L ZNRF2P1 DOT1L PRAF2 HNRNPM PUS1 NLGN2 DELE1 ANKRD34A TAOK2 NUDT8 RP11-404K5.1 RP11-104G3.2 LUC7L RHBDD3 GSK3A EIF4A1P10 PRPF19 METRN B4GALNT1 ZC3H18
UBE2Q2P11 RIPPLY2 RABL6 NAP1L3 RING1 WDR5 CCDC85B RPS26P34 MVD RP11-727A23.1 SLC26A6 NT5C RNFT1P3 CDAN1 MLF2 ADAM15 PDXP RECQL4 PGBDF KCTD5 HMG20B PPDPF TEDC1 HNRNPABP1 BRD2
TOMM40 PFN1 VPS37C MREGP1 FAM156A CBX4 PEX39 METAP1D SLC2A4RG ZNF263 RP11-368M16.9 FLYWCH2 CTD-2021A8.2 PFN4 RPL24P2 GNB2 SNRNP25 CTD-2021A8.3 PLPPR3 MID1IP1 NUTF2P2 INTS15 PCBP1 H1-10 RHPN1
CEP131 RP11-340E6.1 RPS2 MPG ASPHD1 SMARCD2 BBLN KIFC2 RPL12P42 ALKBH2 Z69890.1 GJD3 PDLIM7 PIP5KL1 NSMF VPS4A MAP3K14 G6PC3 MPDU1 NES SGCZ KLHL17 EEFSEC ZNF581 RPL13
AC007325.4 FTSJ3 STK40 RPL13P12 RAC3 TAF1C CHMP1A CCR10 LIN7B DDX39B PUSL1 RP11-274B21.3 CERS2 MEX3D SNRNP70 POLR3H RP11-589M4.4 CIMAP1D RRM2 TMEM259 PKMYT1 SMPD2 MEIOB CCNQ LRRC73

Transcription factor: HES6 (hes family bHLH transcription factor 6)
